Monkeypox virus Zaire-96-I-16 B1R (gene: B1R)
Homo sapiens, Enrichr library Virus-Host PPI P-HIPSTer 2020

Set type: human proteins that interact, or are predicted to interact, with a virus or viral protein
Resource: http://phipster.org/

Genes (111):
- FN1 (fibronectin 1)
- PFAS (phosphoribosylformylglycinamidine synthase)
- IVNS1ABP (influenza virus NS1A binding protein)
- KLHL32 (kelch like family member 32)
- KLHL2 (kelch like family member 2)
- FASLG (Fas ligand)
- IGBP1 (immunoglobulin binding protein 1)
- ARRB2 (arrestin beta 2)
- WASF1 (WASP family member 1)
- KLHL20 (kelch like family member 20)
- ANTXRL (ANTXR like)
- R3HDM1 (R3H domain containing 1)
- SRC (SRC proto-oncogene, non-receptor tyrosine kinase)
- TRIM28 (tripartite motif containing 28)
- HSPA5 (heat shock protein family A (Hsp70) member 5)
- KLHL11 (kelch like family member 11)
- KLHL7 (kelch like family member 7)
- DEFA6 (defensin alpha 6)
- KLHDC3 (kelch domain containing 3)
- BAG3 (BAG cochaperone 3)
- EGFR (epidermal growth factor receptor)
- NPM1 (nucleophosmin 1)
- SQSTM1 (sequestosome 1)
- TP53 (tumor protein p53)
- PDE4D (phosphodiesterase 4D)
- KLHL1 (kelch like family member 1)
- KLHL13 (kelch like family member 13)
- SIRT1 (sirtuin 1)
- KLHL27 (kelch like family member 27)
- ENC1 (ectodermal-neural cortex 1)
- KLHL22 (kelch like family member 22)
- FMNL1 (formin like 1)
- EZR (ezrin)
- TBPL2 (TATA-box binding protein like 2)
- KLHL36 (kelch like family member 36)
- GAN (gigaxonin)
- KLHL9 (kelch like family member 9)
- KLHL10 (kelch like family member 10)
- ELAVL1 (ELAV like RNA binding protein 1)
- MIDN (midnolin)
- HCFC1 (host cell factor C1)
- KLHL24 (kelch like family member 24)
- HLA-DMA (major histocompatibility complex, class II, DM alpha)
- KLHDC8B (kelch domain containing 8B)
- KLHL40 (kelch like family member 40)
- ARHGEF4 (Rho guanine nucleotide exchange factor 4)
- KLHL18 (kelch like family member 18)
- NPNT (nephronectin)
- MEX3D (mex-3 RNA binding family member D)
- BRCA1 (BRCA1 DNA repair associated)
- SRPK2 (SRSF protein kinase 2)
- KEAP1 (kelch like ECH associated protein 1)
- KBTBD6 (kelch repeat and BTB domain containing 6)
- KBTBD12 (kelch repeat and BTB domain containing 12)
- MKLN1 (muskelin 1)
- GRB2 (growth factor receptor bound protein 2)
- ESPN (espin)
- KBTBD8 (kelch repeat and BTB domain containing 8)
- STAT1 (signal transducer and activator of transcription 1)
- KLHL33 (kelch like family member 33)
- KLHL12 (kelch like family member 12)
- DTX3 (deltex E3 ubiquitin ligase 3)
- B2M (beta-2-microglobulin)
- PSMD1 (proteasome 26S subunit, non-ATPase 1)
- PCLO (piccolo presynaptic cytomatrix protein)
- RABEPK (Rab9 effector protein with kelch motifs)
- ENAH (ENAH actin regulator)
- KLHL4 (kelch like family member 4)
- KLHL29 (kelch like family member 29)
- DAAM2 (dishevelled associated activator of morphogenesis 2)
- KLHL17 (kelch like family member 17)
- MEX3C (mex-3 RNA binding family member C)
- GTF2A1 (general transcription factor IIA subunit 1)
- KLHL8 (kelch like family member 8)
- DIAPH1 (diaphanous related formin 1)
- YLPM1 (YLP motif containing 1)
- UBC (ubiquitin C)
- LILRB2 (leukocyte immunoglobulin like receptor B2)
- ITGA4 (integrin subunit alpha 4)
- KLHL5 (kelch like family member 5)
- CCIN (calicin)
- EVL (Enah/Vasp-like)
- VARS1 (valyl-tRNA synthetase 1)
- DAAM1 (dishevelled associated activator of morphogenesis 1)
- HCFC2 (host cell factor C2)
- TBP (TATA-box binding protein)
- RAD23B (RAD23 nucleotide excision repair protein B)
- MDM2 (MDM2 proto-oncogene)
- ARHGEF11 (Rho guanine nucleotide exchange factor 11)
- MAP4 (microtubule associated protein 4)
- UBD (ubiquitin like modifier D)
- KLHDC8A (kelch domain containing 8A)
- STAT3 (signal transducer and activator of transcription 3)
- CD8A (CD8 subunit alpha)
- KLHL26 (kelch like family member 26)
- AHCY (adenosylhomocysteinase)
- TARS1 (threonyl-tRNA synthetase 1)
- KLHL14 (kelch like family member 14)
- KLHL42 (kelch like family member 42)
- KLHL31 (kelch like family member 31)
- KBTBD2 (kelch repeat and BTB domain containing 2)
- CSNK2A1 (casein kinase 2 alpha 1)
- TRIB3 (tribbles pseudokinase 3)
- TRIM66 (tripartite motif containing 66)
- FBXO11 (F-box protein 11)
- KLHL25 (kelch like family member 25)
- KIR3DS1 (killer cell immunoglobulin like receptor, three Ig domains and short cytoplasmic tail 1)
- EP300 (EP300 lysine acetyltransferase)
- KLHL3 (kelch like family member 3)
- ATM (ATM serine/threonine kinase)
- KLHL35 (kelch like family member 35)
